Organism: Homo sapiens
Source: GTRD 20.06 (part 4 of 6)
Method: at least one ChIP-seq meta-cluster of the factor in the promoter, -1000 to +100 bp from the transcription start site

Bound genes, continued:
ZNF81, FCN2, ATP6V1E2, ENSG00000279692, SLC17A9, AP1M1, ENSG00000248275, PRDM12, NBEAL2, NEUID, ERFE, LOC100289230, RPL19P3, TSPAN5, RBM4, ZSCAN9, ZSCAN5A-AS1, ENSG00000203363, PABIR3, SNX19, HES7, PFKFB3, OXA1L, ENSG00000283010, AC025437.3,
EFEMP2, ARPC4-TTLL3, IQUB, ZDHHC4, TNNC1, MIR5188, VPS37B, LOC105370947, ENSG00000271991, COL8A1, CMPK1P2, LOC101927993, NLE1, AP006621.4, STMN4, ETNK1-DT, LONRF3, STAB1, CABCOCO1, RELA, RET, TLE6, ANKRD10, ZNF516, TMEM216,
BGLAP, TRAJ7, PITPNC1, ZNF304, ATP5IF1, CST4, SLC8A2, DAXX, DEPDC5, SDHAP1, AC005789.1, AC127024.2, DBT, FBXO10, P3H4, AL353803.4, NUP93-DT, IFT140, CA14, ITM2C, ORC5, PHLPP1, RNF34, TOP1, CTNS,
FBN3, GARIN5A, MRPL24, HOXC10, GRIN2A, CCDC43, MTMR14, METTL8, RPS27P30, PRSS16, SOWAHA, TRIM36, ACTG1P25, LINC02983, APPBP2, SYNE1, MAP7-AS1, EPSTI1, DUS3L, C6orf136, DARS2, RBBP4, NR3C2, LDLRAP1, POLDIP2,
ENSG00000225193, OGG1, COMT, AC006511.4, FBXL20, LINC02985, LOC105370792, BMAL1, CRYL1, RANBP3, CR2, MARCHF2, VDR, PLXDC2, SLC9A5, GNS, SSB, ENSG00000279329, ADGRL3, ZNF767P, CDC34, ADNP, SDHAF2, ARFRP1, GATD1-DT,
PAPLN, FKBP4, ENSG00000281039, RAD21-AS1, ZFP1, ASB8, ENSA, RPL12P23, UST, BEND4, PCDHGA11, XPOT, NPM2, TMEM117, LILRA2, FAM89A, ARL6, ZFYVE16, AC007250.1, TNFRSF12A, THUMPD3-AS1, DPP9, ETF1, ENSG00000278180, ENSG00000227540,
PPP1R9B, H1-4, FAM3C, AC009133.4, ERCC1, ENSG00000271343, DAPL1, ENSG00000249673, ATP2B3, DPM3, FUZ, MIB1, FTCDNL1, ACTR10, UBXN11, IFT172, SNRPA, AC233280.1, NDC80, SEC13, QRSL1, ILDR2, PTPRS, STRN4, ADRA1D,
ENSG00000276386, GSE1, LINC01411, LHB, GALNT6, STX10, OTULIN, AL356859.1, TMEM59L, SUGT1-DT, ST13, WFDC8, INKA2-AS1, DYNLT2, HINFP, SHLD2, MCTP2, NIPSNAP1, PVR, MAK, FRMPD2, CCT7, SEPTIN9, PEBP4, ENSG00000272692,
VIM, UXT-AS1, PHKA1, MAHAC, COG5, FDXR, PCCA, MRPL4, TRAPPC11, ACTA2, HCCS-DT, RPS10-NUDT3, B4GALNT4, ZFAND3-DT, WNT9B, TMEM252, AL138995.1, CITED1, IKBKB-DT, GPATCH8, AQP4, MELTF-AS1, ENSG00000231441, PMPCA, UBA52,
FREM2, ATP5PB, SPECC1, TACR1-AS1, SRARP, ENSG00000264300, VCL, NEPRO-AS1, GDF6, CELF6, ENSG00000267322, NCK1, DEF8, GLTP, RPL10A, PHLDA1-AS1, POM121L2, SBF2, BRAP, PIH1D1, BRD10, EEF1D, ARHGEF12, MGAT5B, OTUD7B,
LINC00452, TSPAN15, AC005921.2, KPNB1-DT, RBM12B, SYP, AC068025.1, PRIMPOL, CCDC92B, ENSG00000254879, LIG4, AL590560.2, ULK3, STPG3, FAM187A, SP7, AHCY, PFKM, ICE1, MIR4434, EPC1, SLC9A7, CD82, MRPL46, RASGRP2,
VPS18, PAQR9-AS1, AKAP10, APOBEC3G, CCDC15, HDAC2, LOC101928450, CUEDC2, RMP24, UBE2H, MRPL20-AS1, ENSG00000234784, MAN2A1, CISD1, USP49, KMT2B, LINC00466, ENSG00000156273, UQCRQ, C9orf72, CREB3L4, CYGB, OPTN, ELK3, CRISPLD1,
PRKG1-AS1, LOXL2, CDK20, ENSG00000271938, ENSG00000227243, ENSG00000258539, CEP192P1, VPS26C, CIAO1, MDH1, GOSR1, CDIP1, ALOXE3, TES, LOC124901405, COL16A1, GRAMD1C, LNX1, AP3B2, SACK1B, PRECSIT, CUEDC1, PROX1, MATCAP2, MAPK9,
ENSG00000261147, ZNRF3, AL645608.1, AMOTL1, NAA20, TNRC18, LPIN1, SRPK1, MIR4769, DPH6-DT, MTTP, RBSN, PLD6, TBC1D10B, LINC00460, RPS3, PDRG1, MESP2, ENSG00000229970, RPA1, CFAP184, LOC124900372, FAM174A-DT, CCN2, LMBRD2,
LOC124902769, LOC104613533, GPHA2, TSTD3, MIR4287, PPP1R13B-DT, COG7, MBLAC2, TTC24, ZMAT5, AGPAT2, LL0XNC01-250H12.3, TCAIM, FUCA1, HOXB6, RTCA, RUNDC3B, TSKU-AS1, SLC25A46, PHF11, ZNF318, TESMIN, ERBIN, ERBB3, CATSPERE,
ENSG00000272438, ENO1-AS1, RAB1A, C16orf46, SLC1A2, COX6A1, RNF150, ZNF821, SEMA4G, MIR3178, MTF1, ENSG00000251357, BOLA1, FOXJ2, RANGRF, AC005779.1, MTARC2, IL17RB, RHOT2, CCN1, SERTAD1, OIP5, TLCD5, LRRC45, CRACD,
ADAM15, POLG2, ENSG00000279243, ALG13, MED17, ENSG00000236153, ARFGEF1-DT, TRIM34, ENSG00000279840, AL691432.2, ABHD15, FHAD1, ENSG00000261215, AC007780.1, TCF12, IL17RA, TRPM4, GPR17, AP000688.3, EXOC7, ZDHHC3, PER1, EIF4E3, EPS8L2, RNF41,
MTHFD2L, LINC02774, FGF9, TLL1, HMX3, CA8, HSPG2, IFT20, AL158211.3, ITGA6, PRR35, ENSG00000213076, UBXN2A, SNX3, Z95114.4, LTBP4, PPP4R1, GPR155, OTOG, SYNGR4, EIF5A, EPB41L5, TEX19, ENSG00000276991, LOC124904332,
STARD4, DYNLT2B, LRRC51, KIT, PSD2-AS1, ENSG00000245526, ENSG00000280177, MIR4733HG, RNVU1-27, ZRANB2-DT, BIVM, URI1, LINC00629, LARP4B-DT, AC011815.1, DLK2, ZNF646, HOXB9, TSEN2, CD81, TASP1, RGS5, CCNB1, CMTM7, RPRM,
AL050403.2, N4BP3, ZEB2-AS1, ODC1, RSBN1, TTC8, MIMS1, SHTN1, VPS13D, SLMAP, AC244502.3, XPA, CEP43, UBALD2, DCTD, ST7-AS1, CLOCK, FGD6, GUCA2A, PSMD9, ADAP1, MIR1250, ENSG00000225978, IGF2, PGM2,
MGC27382, AC135048.3, MIR6842, ADGRF3, AEBP1, RTP5, SYTL2, ENSG00000273179, HTR6, NDUFB6, MFSD8, C11orf98, LINC01102, DPY19L2, DCK, MTBP, ENSG00000269921, FAM171B, LYPD1, MS4A8, ENSG00000276116, MRPL44, PRSS56, SIKE1, ENSG00000250385,
XRCC6, SLC38A7, ENSG00000279254, ITGA2, ENSG00000249407, MIR4716, VTI1B, ZNF252P-AS1, ASPNAT, FTH1, ENSG00000237938, AL450344.3, KCNJ4, CNTRL, SCARNA11, PITX3, MUC4, NHP2, ATOSB, LMAN2L, COL4A2, ARHGAP45, ENSG00000282381, FUS, RNU12,
ENSG00000279082, FANCD2, HMGA2, PSMA6, ENSG00000235159, MRPL57, LILRB1, TPPP3, TSPAN11, ENSG00000214646, ZFHX3-AS1, ST7-OT4, ZNF19, MTUS1-DT, ENSG00000258653, DDX41, TNKS2, ENSG00000229862, ENSG00000266149, LINC01775, CHRM3, SRSF12, ENSG00000253429, LINC01210, SUSD2,
ALG3, GPM6A, FBXO42, RCOR1, ST8SIA6-AS1, IL5RA, NFIL3, FMNL2, ZNF670, AC013356.2, KIAA0319, MEF2C-AS1, ENSG00000174840, RBBP8, H4C8, TEAD2, NEMF, INSYN1, SPRYD4, ANGEL1, TRPC4, MOK, ADCK2, TKT, ZNF321P,
EIF4B, GCN1, AC126763.1, SFXN4, CHST7, MRTO4, ENSG00000272384, AC243829.1, MSX1, SH3TC1, MESP1, MACROH2A2, DDX60L, UBE2E2-DT, LOC124903413, TUBB4B, BAHCC1, BUD13, EHBP1, UNKL-AS1, ESCO1, HDGFL3, NPAS2, ENSG00000236750, CDIPTOSP,
PFDN5, ENSG00000204709, CHRNA5, BMP7, CASTOR1, MYOM3, LRR1, POLR2C, CIMAP1C, EYA4, KHDRBS1, GREM2, ENSG00000206828, SIX1, APOLD1, ZNF583, BLOC1S1, ENSG00000230400, KIAA2013, ATAD2, SEPTIN7, KANSL1, AGTRAP, TMEM170B, ENSG00000169084,
CKAP2, LMNB1-DT, RLF, TUBGCP6, ANO7, PNPT1, MIR23A, ENSG00000255045, FHL2, FXYD1, THTPA, MED14, RPL13P5, TOMM5, CPLANE1, NFIC, R3HDM4, TRNAU1AP, PHF21B, PEF1, EIF2S1, ENSG00000237026, SEC24D, GPR107, RRP7A,
ANXA5, ENSG00000152926, EGR2, FAAP20, CCDC171, EZR-AS1, SLC35A4, MITD1, RAB28, ENSG00000261427, ELMO2, HMOX1, LTBR, IGLVV-58, DAGLA, LINC01149, ALDH1A1, SOX3, RREB1, AC100835.1, PLXNA2, AC133552.5, NRG1, CYC1, SYNJ2BP,
ATOH1, AP003419.3, SHMT1, WDPCP, AC008764.6, ENSG00000196741, C20orf141, ENSG00000230415, HELLS, RNF7, MAN1A2, ENSG00000236648, CLIC3, ADD2, LSG1, BCL10, C11orf91, SPATA24, ENSG00000265028, STARD7, ZNF594-DT, ZNF554, TSPAN33, KHSRP, PPP5C,
CCNF, WDTC1, KDSR, PKD2, SERTAD4, ERCC4, PAQR4, TMEM243, GAB2, ENSG00000258256, LRRIQ3, ARV1, AL591686.1, ORMDL1, SLC35A3, WDR36, AP006623.1, ZNF736, ZNF606-AS1, TBP, DDX19B, PLB1, ARRDC1-AS1, RNU4ATAC, ESAM,
ENSG00000164053, LINC02506, LNC-RHL1, ZNF354C, AGPAT4, ENSG00000224713, ENSG00000182621, SPA17, OSGIN1, WDR49, CYP26B1, SNRNP25, WDR1, TRPC6P1, LOC124903670, HOXD8, PEX2, RNU6-651P, SLC30A5, MAFK, ENSG00000225446, TRAPPC5, PDE5A, CACYBP, AC006238.1,
TSPYL2, CEACAM1, PPP1R14A, AF129075.2, COX6CP7, WDCP, ENSG00000237753, TEX52, DNAH2, MIS12, NEDD4L, ETS2, MAP2K2, SF3A1, CLU, ANAPC10, POFUT3, LINC00467, FAXDC2, SPICE1, POLE2, NME2, HACE1, ALG10B, YIF1A,
GAA, SDHB, ZNF878, YARS2, SOX14, FANCB, DARS1-AS1, PTPRG-AS1, TVP23A, ORC3, MIR4669, SYNGAP1, FADS3, NHERF4, ZNF33A, GTF3C3, LOC100533631, RNF130, ZNF704, TMEFF2, TGS1, C11orf52, YWHAH, WHRN, MFHAS1,
PITRM1, LANCL1, ZSCAN29, KCNA5, VPS13B, CBR3, RGSL1, LYRM9, DENND4C, DUSP3, SFTPC, SFT2D1, FENDRR, HTR7, AL357078.1, APP-DT, ENSG00000233806, GPR160, ANKRD7, THEMIS2, SLC4A9, TRIP13, PLEKHA4, PPP1R15B, TBX20,
QPCT, IFI35, BPHL, TNNT1, PHF2, PDZD9, MMP17, REL-DT, AL442128.2, FAIM2, KBTBD11, GRM3, DGCR2, RPGRIP1L, AC008608.2, PDPR2P, CDKL1, CDH7, CFAP144, SLC5A3, RPS19BP1, ENSG00000226938, TMEM255B, LDAH, REV1,
TFAP4, MTDH, KCNMA1, SSR4P1, OLFML2A, RNU6-7, MTUS1, ID2-AS1, FNDC3A, ENSG00000254678, AHNAK, SNORA71E, AL008721.2, SLC22A17, KIFC1, CCDC112, GPHRA, LOC400627, LINC02870, DUSP8, FLT4, TSEN54, SEMA4C, RBM14-RBM4, AP000769.2,
ZNF781, MALT1, ERCC8, APOBEC3F, ZFP41, ENSG00000254427, COPS8, TGFBRAP1, MTMR2, RPP14, EXTL1, NF1, ZNF790-AS1, JOSD1, NAGK, DLST, ENSG00000272693, SH3BGRL3, TFPT, AC074011.1, ENSG00000276087, ADPGK, TLE5, SKIL, CPSF4L,
DES, ENSG00000280194, BX255925.1, DHRS7B, TRGV5P, MYO7A, RFK, AKIP1, TENT4B, CRYBG2, MEGF6, ELAVL4, WDR5B, AC009403.2, AC009133.2, SLC30A4, TMEM88, PPM1E, CLSTN1, FAH, DLG5, KLHDC8A, CRLF3, LOC124900443, ENSG00000248949,
MRPL45, VPS13B-DT, GLB1L3, AL136309.4, TNRC6C-AS1, YWHAQ, GID4, NR2C2, RN7SL444P, CHMP2A, AC022784.3, KCNK2, DIS3L2P1, ARHGEF17, AL450468.1, LMNB1, RNA5SP89, USF2, AL162591.2, CCDC22, ENSG00000271192, COL4A3, FAM78B, ENSG00000233483, AP003680.1,
OSBPL6, MAT2B, C1RL-AS1, CEP250, TRUB2, ENSG00000259132, STXBP5, ENSG00000215409, ENSG00000244560, ENSG00000271714, SYCE2, JAKMIP1, HNRNPUL2-BSCL2, LINC01840, PDE11A-AS1, SOX21, FAAP24, ZSWIM1, WDR87, PPM1H, POGLUT3, FRMPD1, MATCAP1, HSPE1-MOB4, WBP4,
ASAP3, AC040934.1, PPP1CA, EML4, DMAC2, LIPA, SLC30A6-DT, ADCY1, IFT46, CCKBR, AQP6, SLC25A23, KRT18, MAN2B2, ZNF638, ENSG00000253390, PAQR3, ENSG00000249421, RRP7BP, TNKS, ATF4, AGBL3, TAF4, MPST, ALG10,
SNX22, CSKMT, EHBP1L1, FAM167A, TRPV2, RPL9, DNAL4, NKX2-5, REXO2, ZNF514, LINC01426, FBXO30, ENSG00000250061, SCML1, ARRDC2, COPZ1, RPL7AP14, UBB, INHBA, METTL1, KIFC3, ADCK5, AJ003147.2, PTPN5, OTUB1,
SIPA1, CELF2, MYO1A, ZZEF1, DRD4, FBXO3, ENSG00000267261, MOV10, RBM23, TNFRSF18, KCNK10, TTC1, ZNF343, POLN, ENSG00000227755, NCMAP, PIP4K2A, TPD52, KLC4, LINC00473, KCNH1, CD37, BISPR, CTSV, ACP6,
ENSG00000275693, AC079414.3, ENSG00000236394, SPESP1, CBX6, AZIN1, HCP5, ITSN2, TEN1, RNF122, CARF, DVL1, TRPM7, MAF1, RBM20, TANGO6, VARS2, AP1G2, DUSP15, KHDC1-AS1, GMEB1, HMGCLL1, ZC2HC1A, LYSET, ISG20,
CEP112, PCSK4, MAU2, KLF15, ARF4, ABCB9, EIF4G3, AQP10, TRCG1P, GPBP1L1, ACADS, TSHR, PTCHD4, AC010271.2, SHISA3, TMED5, ENSG00000213888, AC034223.1, SPATA13, AC125603.1, MDH2, ABAT, CTSH, TCAF1, ENSG00000277460,
FNDC11, PIGV, ENSG00000228432, HCG15, SLC30A7, CD2AP, ENSG00000239736, SNTG2-AS1, AC005288.1, KLHDC8B, CREBBP, ENSG00000246627, WIPI2, LINC01145, AC127024.3, RNF111, BBS9, LOC101927259, SMG6, NME9, ZCCHC8, SPAG8, GPATCH3, KLHL9, RPL9P12,
MORC2, C1D, EIF2B3, MIR4515, STPG2, LOC124903031, CPEB3, AL356441.1, LBX2-AS1, PRSS51, SH3BGRL2, RARS1, TTLL7, EIF6, KIAA0825, UGT8, USP22, ABLIM3, ATP2A3, CLASP2, ADGRV1, BRINP2, GPAA1, FBXO41, ENSG00000257545,
GAR1, NAA35, SLC7A6OS, ENSG00000259033, AIRE, SHISA5, LGALS1, ANKIB1, BSPH1, VPS53, FKBP2, SNORA24, PCGF3, ENSG00000267760, CSNK1E, OVGP1, CMTM3, RBM5, RHOT1, LOC107984643, NECTIN2, ENSG00000275011, SELENOF, TTLL5, SLC71A3P,
MORN2, PRMT6, ZNF699, KLF6, RNF2, NBPF11, LAMP1, AK3, LOC124904795, AC022966.1, NKD1, ISY1-RAB43, ENSG00000203706, LRRC4B, CDCA2, AP004550.1, CACNA1G, AJUBA, MTUS2, AFG2A, STAT1, PDZD7, HIGD1A, PNPO, MCM10,
MON2, LRRC74B, ILKAP, ENSG00000212978, AC091167.5, RRS1-DT, ATL2, SAP130, ENSG00000228807, CDC14A, ENSG00000281010, NRIP3-DT, AC092675.1, AL160411.1, ENSG00000227790, PIP5K1C, FXN, LOC107986453, IL6ST, RPL7, KIF26B, TCAM1P, ENSG00000224988, EXOC3, BNIP2,
RAD51C, TPD52L2, DUSP11, CYFIP1, AC127496.5, ACER2, LPGAT1, ZNF148, LINC02363, TTC12-DT, TRIM8, ENSG00000232445, SNORD45C, TUBB2BP1, AC004771.4, ITGA9-AS1, AC008572.1, SLC67A1-AS, ZNF674, SPAG9, SFPQ, TXNL4B, OSBP2, XKR6, PDS5B,
TSSK3, RN7SL832P, LRP1-AS, OR7E14P, ENSG00000279273, LRRK2, SCARNA13, ENSG00000237054, CELSR2, FAM66B, FPGT, GRIN1, IQCH, MIR942, CREB3L2, GCH1, IGHVII-78-1, OVCA2, VEZT, PITX1, WARS2, MRPL37, ENSG00000274934, TRIM16, SPACA5,
MIR548AW, AP001107.3, CHMP7, PPWD1, RASAL2, MFAP3, LTAP1, ZSCAN12, MYO1E, AGK-DT, CACNA2D3, IPO8, ENSG00000250979, CTU1, AC025165.5, PPIE, ELK1, ENSG00000253234, ISG15, DOLPP1, GZMM, INTS6, ENSG00000176912, ENSG00000258569, NIBAN1,
AC008734.1, UFD1, DPPA3P6, SCG5, FAXC, TGILR, FRZB, SMIM5, METTL15, WDR86, NR4A1AS, CHP2, AANAT, CENPF, GALM, CFAP276, STK10, TRIM6, RASSF5, SMYD2, ASPH, RNU2-2, GSK3B-DT, WASF1, SLC35A1,
LINC01235, CISTR, HNRNPM, PLD1, C1QTNF12, AC118754.2, ATP13A2, GREB1L, APMAP, KRT2, SLC4A1, ENSG00000226133, BCS1L, PLAAT4, GTPBP2, UTP20, NCOA4, METRN, ST3GAL1, OGFOD3, RBM39, BEX1, STARD3, BICDL1, RN7SL63P,
ZCCHC17, SCGB2A1, GNPDA2, KLF10, INTS14, ENSG00000279010, ADAM19, AC005828.5, EEA1, RMC1, PELP1, ITFG2, PWP1, ENSG00000281348, PIK3AP1, ENSG00000272931, ESYT2, MEX3B, NAPRT, ENSG00000272741, CHRNB4, TBC1D25, AC027031.2, ITGB4, CLDN16,
RNF215, OCEL1, AP002478.2, WTAP, WDR46, GHDC, NUP88, VWA5B1, HARBI1, MIX23, AOPEP, ASB6, MIR3166, MRPS25, KNDC1, RPL12P12, PIP5K1A, ENSG00000279562, AC135050.5, ENSG00000273677, OSBPL7, NDUFB9, DNAJC17, ENSG00000267561, GRM2,
KRTAP5-1, UTP6, COSMOC, TMED2, ENSG00000235021, TCOF1, TMEM179B, CACNG5, LOC105274304, ENSG00000259750, AL449423.1, AC008115.3, ARL2BP, NDUFS4, GRAMD2A, LAMA5, PIK3CD, SNX25P1, EIF2S3, TRPC6P5, ENSG00000251508, BARHL2, TMTC1, DLL3, HCG9,
ENSG00000256825, TMEM105, MRM2, ENSG00000255236, ENSG00000267179, LRRC40, AC091564.2, MYORG, NAGPA, IBA57, JMJD1C, CARS1, TGFBI, PHF14, SEC22C, COP1, DRC5, KIRREL2, RPL28, OAF, IFNGR2, ENSG00000215154, B3GNT8, CRHR2, AQP5-AS1,
DDX19A-DT, DNAAF10, UTP11, DCAF16, ZNF146, AC010980.1, LOC105370047, MICAL3, ENSG00000272869, GMDS-DT, LINC02348, PTPN14, COL6A2, DGKA, RND3, PRIMA1, FNDC1, ENSG00000239911, ZFP37, ZNF565, POLQ, LINC01607, STARD9, KCNJ5, SOX9,
SUCLA2-AS1, ENSG00000258999, LOC105374780, GNPNAT1, STRIP1, PNPLA7, ENSG00000280063, RNF14, ENSG00000254692, ENSG00000276678, MRPL51, SOCS3, LIMS2, CYB5R3, CDT1, AC100827.4, LCK, KASH5, SPR, PPP2R5C, RNU7-160P, SARAF, ENSG00000260156, HIVEP1, BTG4,
ENSG00000233108, PIGZ, AC111152.2, TGFB3, ARPC5L, MATN1-AS1, NABP2, PAX3, ENSG00000267446, CIROP, SNORA78, LYNX1, AC010654.1, LIN7B, MIR7153, CNGA1, CDC42BPB, OSBP, GLRA1, IGHJ3P, AL365295.1, OSTC, MYL10, AC019211.1, CLN5,
ARAF, HACL2, REEP2, NDUFAF5, HOOK2, RNU5F-1, AC034102.3, SLC39A7, ENSG00000280129, ARL8B, SERINC2, ZNF428, CPNE2, SNHG4, SEMA6A, ZNF616, NCOA2, TUBA3FP, OTUD3, STXBP6, LOC100128093, DNPEP, CHGA, CDC5L, ENSG00000279653,
LINC02522, GNG7, HK1, ENSG00000277129, PNPLA3, HIVEP2, NBPF14, SNAPC1, RDH10, DDX11-AS1, KCNK9, ZNF174, MSL1, FBXW11, BCAT1, PPP3CB, ADAR, EXTL3, ENSG00000278922, PWWP2A, ENSG00000198948, PARP8, GTF2IP12, UBR7, NDC1,
MGA, DDX42, ENSG00000236540, KCNS3, GLI1, TOMM70, SNCA, ADGRE5, TEX264, IKBIP, MSH5-SAPCD1, AC015795.1, LDB3, LINC02643, ARIH2, ZC3H7A, MCL1, TTC39C-AS1, MACROH2A1, ILF3-DT, PFDN2, FAM162A, ENSG00000280139, KYAT1, FUNDC2,
GCFC2, PSD, LRFN4, GTF2IP4, SLC5A6, RBM33, RN7SL513P, NUP50-DT, PCGF3-AS1, ENSG00000280407, HELB, MAP3K13, RNF25, G6PC3, CPNE6, IFITM1, FOS, ENSG00000226747, EBPL, LY6G6D, SYTL4, ST8SIA6, GORASP1, ANTKMT, POMK,
METTL2A, ENSG00000226853, ANGPTL6, RILP, LDHC, CLDN15, LIFR, AL135960.1, ANKRD20A3P, ENSG00000224043, AC090527.3, ENSG00000237276, ADAMTS7, NMD3, GOLGA1, RNU6-387P, AP006621.1, PLA2R1, TACC2, ACOT11, CCDC186, ZNF395, KCNC3, SGPL1, ELF1,
TEKT1, PTPN18, STAG3L3, CCNL1, MARK2, ZNF200, ADAM23, ENSG00000264668, DDHD1, MRPL11, CREBRF, GDPGP1, SAR1A, GNAS, ENSG00000268510, MTAP, MAPK8, CYP4F3, STAT6, CFAP418-AS1, SLC67A2, SIPA1L3, ORC2, POFUT1, CILP,
KIF20A, CCDC51, CLIC4, MALAT1, HNRNPUL1, ENSG00000235354, TGM1, E2F8, TMEM274P, CYTIP, KLHL29, YRDC, LRP3, SLC27A3, ALOX12B, KITLG, AC005920.3, CCDC106, DPH5, CC2D1B, ENSG00000235636, LINC02352, TTLL4, FDX1, RAB3IP-DT,
GNRHR2, PIK3CD-AS1, R3HDML-AS1, RBM7, MEF2C-AS2, AC002310.2, ENSG00000255919, EFNA4-EFNA3, SMG9, DHX30, NDUFAF8, RAPGEF6, NUP62, LOC101929566, HS1BP3, PIWIL1, PLEKHG3, PUS7, ENSG00000260526, FGF13, CEP41, FAM228B, ANK3, PHYHD1, VAX2,
DLGAP4, MACF1, DCAF8, PCOLCE2, SAT2, FBXO22, ENSG00000234336, TMEM255A, FAM114A2, MT-ND4L, ZC3H7B, SPRED3, ZBTB9, RPS6KA4, SNTB1, GLE1, LOC105376060, MAP4K1, FSD1, ENSG00000258658, FGF19, ARMC5, CTSZ, RUNX1T1, AC091979.1,
AL162258.2, AC093620.1, TFEB, GFRA3, ATG3, RN7SL546P, MPP7, PGBD4, ADAMTS20, ELL2, PLPBP, LINC01285, ZNF134, SCG3, ACOT9, EVPL, TRIM32, CRTAP, PUS10, GALK2, ENSG00000223734, METTL9, FGF2, PATL1, ENSG00000234509,
ISOC1, MAP2K5, LINC02454, SLC19A1, CENPP, AC009126.1, MBD6, CNKSR3, AUNIP, MAP4K1-AS1, VPS37D, USP7, A1BG, SPCS2, BAZ2A, FOSL1, ZC3H15, IP6K1, RC3H2, ZBTB14, ELK4, RAB11FIP1, TLE3, IDUA, APBA1,
C6orf89, AC022146.2, MRPS2, GALNT10, MZT2B, AC026583.1, RUNX3, IGSF3, WNT16, HEBP2, CIMIP2C, LINC02798, PRAME, SPPL2B, TCP1, ROCK1P1, DTYMK, TBC1D15, UBE2Z, PPP2R5E, BCORL1, SVBP, CLGN, ENSG00000232406, ENSG00000168852,
CNTN4, PER2, LINC00886, CELF1, ENSG00000280916, MEX3A, SEMA3G, EPM2AIP1, ATP4A, CASP2, ENSG00000260338, APOLTP, TMOD4, FHIT, CYBA, FLYWCH1-AS1, ENSG00000256950, CAPRIN1, LINC03011, OTUB2, ENSG00000249996, TMEM248, AC104985.1, TENT5A, RNF126,
PPP1R13L, RNASEK, TNXB, GRB14, DAD1, AL360181.4, CD200R1L, MIR196A2, RPLP2, ENSG00000237784, MAP3K9-DT, ENSG00000151327, WDR90, LMO7-AS1, AC010761.6, MAPK1IP1L, ZER1, CCR2, RTKN, HDIP1, PDE11A, P2RY2, TSFM, ARHGEF18, FAM174B,
LRRC8E, LINC00303, ZNF783, PLTP, HCRT, INSM1, SMAD4, FAM120AOS, USP38-DT, ENSG00000270419, AC133550.3, GUCD1, PGGHG, HLCS, DERA, HOMER3, SCAMP5, ST6GALNAC6-1, NOSIP, UBAC1, MCM3AP, ENSG00000270177, NBEA, RGS3, WIZ,
FLCN, CSPG4, C4orf46, AL162497.1, DHRS7C, ENSG00000260274, FAM13A, GRIPAP1, SQSTM1, DIPK2A, NFYA, LINC00857, IGF2R, EIF3J-DT, HS6ST3, TM9SF1, ENSG00000278013, SUSD5, UBE2K, ALYREF, GNG8, BNC1, ENSG00000260537, TLE1-DT, HAUS8,
SIN3A, ENSG00000148362, MISFA, TSLIG3B, CBLN3, AL137060.3, CCDC154, RPS13, AP001267.2, AC114488.3, ZNF609, PAPSS1, AC083880.1, ATP6V1B2, PWWP3A, ENSG00000277830, TMA16, LINC-PINT, NLRC5, MAP6D1, MSH6, SOCS4, RAB13, CPEB2-DT, ENSG00000243864,
LMAN1L, ANKDD1B, ERLEC1, TSLIG2, PPM1M, DGUOK-AS1, HEATR5B, RRP15, FLVCR2, DRAXIN, IZUMO1, LARP1B, MVD, CYB5R2, OSGEP, ABHD12, ENSG00000227195, SEMA3F-AS1, FRMD4B, FZD1, NAV1, ELMOD2, DPYSL4, AF111169.2, DRC9,
AC126773.6, HLA-B, AC087392.5, ERAP2, PRELID2, ENSG00000263212, SDHA, KCNIP4, EEIG1, UPF2, ZNF235, ENSG00000263020, POU2F3-AS1, PIK3R5-DT, ZSWIM6, ST3GAL3, LPAR1, SLC13A4, LINC01888, APC2, SBNO2, PDE7B-AS1, HTRA3, ATG10, APOL2,
SRSF8, RFC1, ATG2B, SEPSECS, TMEM129, LINC02356, CSF1, SHPK, TAFA3, SLC23A1, ENSG00000249085, ENSG00000269968, LOC105371240, TBC1D8-AS1, LRBA, SMYD4, HACL1, ENSG00000250343, HPS5, CCDC59, ZNF852, UNC13B, ENSG00000225511, CACNG2, PCDH19,
TIGIT, MARCHF8, RNF138, AL133240.1, KLF11, FOXO3, TNFSF10, RPE65, TMBIM1, SLC25A30, AC025370.1, EIF1P5, JARID2, FAM174C, GEMIN4, AC021016.3, SLC25A22, USP39, ENSG00000253695, SLC17A1, CCR10, ZNRF4, NFATC2IP, HSP90AA1, STAM,
ZDHHC16, TOLLIP-DT, ZMYND12, WDR73, SLC39A10, SRBD1, GARS1, AC139530.1, HSPA6, AARS2, SLC27A1, PRDM8, ENSG00000259066, ERAL1, HES6, NPBWR2, ZNF566-AS1, CHRM1, ENSG00000280311, XKR8, SLC10A4, AC023509.3, MZT1, CDKN2AIP, SNORD104,
ANXA11, S1PR1, VGF, IKBKE, ENSG00000278952, TTC39A, MCRIP2, ENSG00000282988, HRH2, NKX6-1, FASTKD2, TDG, NTNG2, VPS72, AFG2B, AC093585.1, PCBD1, RAB29, PNRC2, SDK1, RUBCN, AGTPBP1, Z82214.1, AC134312.1, ENSG00000230558,
CRTC2, ASB1, ENSG00000224963, CCNE2, NAA15, ADRA1B, MIR27A, CST2, SNORD46, PPM1N, ZNF114, AL353801.3, WDR91, TRA2A, TXNIP, KCNA4, VPS28, PITPNM3, MIR3689C, ZFP30, ARHGAP24, PRKCE, ENSG00000272192, TAF5L, NRAS,
CHTF18, ENSG00000255104, ENSG00000235408, LPP, CPLX2, ENSG00000206120, CFAP95-DT, SGCE, AC007728.3, RPS20P29, GSX1, COPG1, ENSG00000265179, LDHA, FUNDC1, HDAC4, TCF4, CRAT, ENSG00000246982, BUB1, RANBP2, RPL32P3, CIT, NKTR, POGK,
PRSS48, ENSG00000228146, SENP3, ENSG00000267852, CHI3L2, UBE3C, PBX1, RAE1, FASTKD5, PKP4-AS1, MICOS13, MIR4783, DUSP16, VWA8, BOD1L1, UFSP2, KPNB1, FHL1, MED8, LOC124902453, BMP6, ENSG00000228242, C11orf24, NAA16, LINC01559,
MAP2K3, SUZ12, ENSG00000234789, PPP1R10, DAB2IP, SELENON, EHD4, ENSG00000266575, DYDC2, C1orf226, PRR5, SLIRP-OT1, PRMT2, ENSG00000226864, AL162595.2, ATF6, EIF3L, STARD4-AS1, EHHADH, ZBTB33, TP53I3, ASS1, ZNF808, PLEKHM1P1, MIR548AL,
GAL3ST3, CTNNA1, TMEM266, SNORA3B, ANTXR1, TDP1, STAG2, DIP2C-AS1, RNU6-9, VPS37C, COPS3, AURKAIP1, CR1, CXorf58, MDM4, ATXN1, FURIN, C17orf75, ARSB, AC004241.4, PDE2A-AS1, TIAL1, NDUFA7, INTS10, XPO5,
DIRAS1, PRRT4, RIPOR1, ENSG00000274322, ENSG00000249141, ZDHHC8BP, MYLK, SLC20A2, FAM241B, ENSG00000166272, MARVELD2, CEP135, SNX25, LOC124905258, MOCS2, DCAF4, CD81-AS1, KLHL42, TMEM68, AC012456.2, ENSG00000232118, SH3BP5, VRK3, DNAJC30, ZC3H12C,
SLC9A1, KRTDAP, TMEM245, CCDC85C, SELENOW, AC020922.4, CACNA2D3-AS1, HSPA2, RPL37P20, MRPS31P5, ZNF385C, MBD2, ENSG00000200304, TEX46, BBS2, GEN1, TTLL11, DVL2, CORO1A, CCAR2, DHH-AS1, ENSG00000244167, CARD8, ENOPH1, IBTK,
AKR7A2, SLCO3A1, HLTF, ENSG00000232412, ENSG00000272677, DNAH7, SNORD84, NEURL4, AL157392.5, ENSG00000262633, ABCC10, PLOD2, MRFAP1, TEX14, SEH1L, TTLL1, ENSG00000227959, ANO6, ENSG00000267002, ANXA4, STARD10, RNU6-135P, R3HDM1, GGNBP2, AC091965.1,
TNC, NEK3, AC011445.2, SNRNP27, TNFAIP2, EVI5, DNAAF3, MIR4665, TSSK6, F2RL1, SULT2B1, MIR1253, WNT10A, PGPEP1, AL139246.5, CSTF2, TIMM29, ENSG00000274086, UCHL1, NEU3, CYTH2, SHROOM1, ALG11, ZNF891, SH2D6,
PLP2, TMEM147, SUGCT, SNORD25, RNF139-DT, TMEM240, CFAP53, ENSG00000254855, CIDEC, ENSG00000158747, SSH3, ZCRB1, ZNF558, TOE1, CXXC4-AS1, SLC60A2, ANKRD20A8P, GTF3A, AP1S2, DBNDD2, LCMT1, ENSG00000260148, CRBN, CXADR, GHET1,
HOXC12, DNAJC10, GAPDHP54, PSMC2, AP001363.2, NAT10, EIF2B5, PCGF1, GRB7, RCE1, GABRG3, PHACTR2, PBRM1, FP565171.1, SERPINH1, CXCL16, ENSG00000279446, LYSMD2, ENSG00000227492, OTUD1, NFATC4, UFD1-AS1, SNORA48, ENSG00000251015, OXNAD1,
PIWIL4-AS1, ACYP2, RCBTB2, RWDD2A, SETD6, PSMG4, LRP6, AL157813.1, NIPAL4, SLC39A11, OBI1, UBXN1, RNVU1-7, ZNF432, SCN8A, ARSJ, BIRC6, LRRC20, ZNF530, SCAANT1, DNTTIP2, UNC80, TLK2, METTL14-DT, LRRC4,
ATP5PO, ENSG00000245385, DDHD1-DT, ENSG00000271880, PHF3, ENSG00000214347, GMCL1, NIPAL3, MYCBP2-AS1, MIR4270, PEAK3, AC055716.3, OLFM3, TADA3, ENSG00000279300, ALAD, SCAMP4, ENSG00000231544, CYP2J2, ZNF205, SLC37A4, TRPM2, RUNX2, ZCWPW1, TGFBR3L,
RSL24D1, AP001893.3, SNORD118, CTDSP1, SRSF11, OSBPL1A, SINHCAF, EPHA10, PHF19, SLC44A3, AC124784.1, SH3D19, C19orf47, NAA60, MLLT10, ENSG00000275646, ARHGEF26, MIR5091, MIR150, RNF113A, ACAA2, ENSG00000227036, PANK1-AS1, LOC124905349, B4GALT4,
ENSG00000261202, COPB2, PRCC, RAD23B, CARHSP1, BHLHE22-AS1, ATPAF1, ENSG00000279502, HSPA1B, LRGUK, AP000781.1, LIMA1, OTUD6B-AS1, MATN4, TPRX1, ELAC2, ENSG00000274605, CDIPT, ENSG00000259664, ENSG00000228791, SSC5D, GLCE, ZNF564, RPGR, FKTN-AS1,
MIR618, SERHL2, NQO1-DT, PFKFB3-AS1, LRRC57, STK38L, PLCB2, PTPRH, COTL1, PSMG2, RP2, A1BG-AS1, ANLN, DIS3, KTN1-AS1, PHKG1, MICU3, AC053503.5, PPARG, NDUFA6, CC2D2A, PODXL, AP5Z1, ENSG00000229291, CCHCR1,
TP53INP2, PRRT3, ENSG00000245768, MIR7155, EMG1, RTN4R, APIP, AC023302.1, SNX33, CASP3, ENSG00000216621, DIS3L, LTK, SZRD1, ZBTB4, DHRS4L1, FUOM, MCM8, MAP3K5, PPIL3, MAD2L1, NDUFA11, BMF, RPL18AP2, SCAND1,
RNH1, PDP1, ENSG00000183514, ADIPOR1, ENSG00000280392, RHOBTB3, CKAP2-DT, PDK1, IL34, NPNT, DIS3L-AS1, LYPLA1, NUDT13, NIT1, ENSG00000268230, SELENOM, MCUB, LINC03025, DDX56, SEC14L5, MYL11, SIX2, ZBTB48, IL1R2, HLA-C,
AC211476.2, ENSG00000211682, ENSG00000205534, RN7SK, GNA15, SEC23A, TTYH3, UBR1, ENSG00000225938, ENSG00000279619, EIF2B1, SPAG5, MMADHC, ENSG00000283529, HMGN1, SFXN5, AP001652.1, PTGES3L-AARSD1, ENSG00000235911, PRDX4, LINC01482, TSEN15, TAF1, N4BP2L2, HIP1,
PGP, SULT6B1, CCL27, TFF3, TMEM161B, ENSG00000269145, ENSG00000200895, POMT2, PSMF1, TONSL, RABGAP1L, OTUD7A, TIAM1, CLEC2D, DPYSL3, MSC-AS1, FSD1L, SETBP1-DT, NELFA, ENSG00000234832, AC005355.1, CDV3, E2F1, DCP1A, RSRC1,
SFMBT2, CHUK, TAF8, WNK4, GUSBP1, TTLL8, VAV1, GHRL, MT-TR, AC005841.1, C2CD2L, UBOX5, ENSG00000269590, ENSG00000237301, ME3, CETN2, THAP12, LRRC26, IFIT5, TSPEAR, KCND1, ENSG00000203321, CCDC169-SOHLH2, SLC12A2, TRAV6,
KDM8, PLCH1, FST, TMSB4XP4, P2RX3, ENO4, AC091212.1, SENP6, ENSG00000253330, ENSG00000164393, KCNA1, CZIB-DT, PTP4A2, FDXACB1, ENSG00000266929, FXYD6-FXYD2, CLDN23, HIC1, OGFRL1, FRA10AC1, WRAP53, ENSG00000224505, HOXD10, UNC5B, ROR2,
PRO1804, ENSG00000279160, WDFY2, SLC25A14, SVIL, RAF1, ENSG00000259703, PIGF, ENSG00000279369, AP5S1, AL160291.1, MCTS1, ADAM6, ENSG00000230555, IFI16, CALD1, ENSG00000229672, KANK2, RPRML, ATAD5, SLC22A23, PPP1R1A, CCDC150, AP003119.1, CCNG1,
SPCS1, FEM1B, ENSG00000256943, PHKB, NKIRAS1, GPR137, TEF, LOC124905134, LHX1, PPP2R5A, AP001625.1, LDLR, MAGED2, ITPA, DDX19A, ZSCAN5A, ENSG00000258529, ENSG00000280022, HSPB7, S100P, ENSG00000228670, AP001437.1, ENSG00000260493, SOCS7, ATP11A-AS1,
LINC01455, ADARB1, BZW1-AS1, PDHA1, RTN4RL2, ALKBH5, PRKD3, GABRB3, FYRD1, SETD1B, SLC5A5, DDX1, ASPHD2, PLEC, C6orf120, ENSG00000276185, DOCK7, ZFYVE26, MYO9B, SCARF1, ENSG00000255864, JUP, HJURP, GHITM, PTENP1,
KCNG3, MIR3913-1, ASXL1, LDAF1, TRG-AS1, MACROD1, CDH20, ZNF511, AC009093.4, ODF2, CEP15, TM7SF2, AC105206.1, MIPOL1, FAM43B, LMNTD1, GDAP1L1, AC084018.1, NIPAL2, ENSG00000203761, HYAL3, ENSG00000272662, TRAPPC9, SNHG7, LYPLAL1,
LINC03034, ZNF658, PRDX6, SNORA57, TNS3, KLF13, B4GALT5, HMGB1, KRTAP5-5, ENSG00000248227, MTCO3P12, AL357033.3, DDR1, DCP1B, LOC101927413, IGFBP2, ENSG00000253133, AC090907.1, C2orf76, AC092675.2, AL139123.1, NEFH, AC026202.2, LOC400622, RPS12,
LOC124903956, GAK, NATD1, IGFALS, FBXL8, P2RX6, ENSG00000257252, RSU1, C20orf173, ENSG00000257048, LRRC28, ENSG00000249352, CYP46A1, CATIP, MSI1, AC114401.1, CMBL, ENSG00000280122, PPP1CB, ZNF570, C9orf43, CLDN3, MIR3680-1, IGLV7-43, CCDC42,
ENSG00000244300, TGIF2-RAB5IF, ENSG00000274922, SH2B2, SNX31, DDC, GLDN, LARP7, FPGT-TNNI3K, AC123768.2, FIG4, ENSG00000260173, LOC105369167, ELOVL6, PARP4, PPFIA3, DHX40, TRIM68, KCTD10, HABP4, CEBPZ, TP53I13, LARP4B, WNT6, ENSG00000263369,
FAM222A, AHCTF1, KPNA1, STOML3, KIAA0319L, PIP4K2C, ZNF335, TMEM154, CTTNBP2NL, CTSB, EOGT, ENSG00000259675, SGF29, DTNB, PARP10, AC127002.2, LINC00881, LENG8-AS1, LINC01703, ENSG00000236519, GPC1-AS1, ZNF264, CKAP2L, HMGXB3, FOXN4,
RNU2-17P, PDLIM1, STXBP4, PSMG1, PTH1R, PFN1, ZDHHC24, AFAP1, NACC2, PDZRN3, ENSG00000253445, DPF1, TIGD1, SNPH, PHOSPHO1, LHX1-DT, PEX6, ARMC7, CAMK2A, ARFGAP1, TOM1L1, LGALS8, ENSG00000244036, NACA, ITGB1,
ENSG00000261559, IRS2, SLC31A1, AL512274.1, RNVU1-15, ENSG00000263307, TLL2, SNX27, SMC2, CHCHD4, RPL36A, KCTD9, GOLPH3, THAP7, TRAJ57, MIR6775, TMEM51-AS1, PELO, ENSG00000250384, PCSK7, UNK, AC145285.3, NOXA1, RNF24, SNORA21

Factor: GLIS1 (GLIS family zinc finger 1)
